PI4K2A (Homo sapiens): relations recorded in MSigDB transcription factor motif sets

PI4K2A has its expression controlled by BPTF; ELF1; ESR1; FOXF2; FOXO1; GFI1; HMGA1; LMO2; SPI1; STAT5B.